Organism: Caenorhabditis elegans
Source: WormEnrichr library GO Biological Process GeneRIF
Set type: genes linked to the term through PubMed papers that mention both

Genes (14):
cdk-1 dhc-3 ego-1 emr-1 him-8 lem-2 lmn-1 lpin-1 msp-51 pot-1 spd-3 sun-1 wee-1.3 zyg-1

Gene list: nuclear envelope organization (GO:0006998)
